Enteroendocrine cell, Colon
Mus musculus, CellMarker 2.0

Cell Ontology: CL:0000164
Papers: Long-Term Culture Captures Injury-Repair Cycles of Colonic Stem Cells. Cell 2019 (PMID 31708126)
Tissue: Colon
Condition: normal

Marker genes (5):
- ALId7: experiment (PMID 31708126)
- Chga (chromogranin A): experiment (PMID 31708126)
- Gcg (glucagon): experiment (PMID 31708126)
- Pyy (peptide YY): experiment (PMID 31708126)
- Tph1 (tryptophan hydroxylase 1): experiment (PMID 31708126)
